SMAD4 (Homo sapiens): relations recorded in MSigDB transcription factor motif sets

SMAD4 controls expression of ABCA1; ACACA; ACTL6B; ACY3; ADAMTS4; ADAMTSL1; ADORA2B; AGAP2; AGBL5; AGER; AKAP4; AMMECR1; ANKS1B; AP2M1; APBB1; APH1A; ARHGEF19; ARID1A; ATP2A2; ATP6V1E2; ATXN7L2; AVP; BAHD1; BNC2; C11orf87.
SMAD4 controls expression of CA9; CACNA1G; CACNG3; CADM1; CALD1; CALM1; CASKIN2; CATIP; CBFA2T3; CDH13; CDK15; CDK6; CERS1; CGB7; CHRM1; CLC; CLOCK; CLVS1; CMTM4; COL1A2 [PMID 11007770, 11114293, 11555647, 12446674, 12917425, 16025520 and 3 more]; COL25A1; CREB1; CRK; CXADR; DACH2.
SMAD4 controls expression of DCTN1; DHRS3; DHX40; DIABLO; DLGAP4; DOK1; DUSP5; EEF1A1; EIF4A1; ELOVL5; EPC1; EPHA2; EPHB1; ERO1B; ETV4; EVX1; FASTK; FBRS; FGF16; FGF4; FKBP10; FLI1; FLRT1; FMO2; FOXB1.
SMAD4 controls expression of FOXI1; GBA2; GDF1; GNB2; GOLGA2P5; HEPACAM; HHEX; HMGN5; HNRNPK; HNRNPUL1; HOXA10; HOXA3; HOXA6; HOXA9; HOXB1; HYAL2; HYCC1; IL17RC; IL23A; IRS1; KAZN; KCNH6; KCNN2; KCTD15; KIRREL3.
SMAD4 controls expression of KLF7; KMT2E; KTN1; LAMC2; LDB1; LGI1; LHB; LHX4; LINC00474; LINC01106; LINC01138; LMO1; LMO4; LOXL3; MACROD2; MAF; MAFB; MCRS1; MEF2C [PMID 15363409]; MEIS2; MGAT4C; MIR22HG; MMP11; MRI1; MROH2B.
SMAD4 controls expression of MTCL2; MYL6B; MYLK; NAB2; NAPEPLD; NFATC4; NFKB2; NIBAN1; NOTCH3; NR1D1; NR2F1; NTF4; NTRK3; NUDCD1; NXPH3; OTX2; P3H4; PAK3; PARP16; PARP8; PAX1; PBX3; PCBP4; PDGFRA; PDP1.
SMAD4 controls expression of PFN2; PHF12; PHF8; PICK1; PIEZO1; PLA2G2F; PLCXD2; PLEC; POLD4; POLR2I; POU2AF1; POU4F3; PPP2R2B; PPP3CA; PPP3CB; PRKAG1; PRKCZ; PRRC2C; PSMC5; PTBP2; PURA; RAB1B; RALA; RASAL2; RCAN1.
SMAD4 controls expression of RGS3; RHOQ; RMI1; RORA; RPS6KA3; RPS8; RTN3; RUNDC3A; SCYL3; SDR9C7; SIPA1; SLC12A5; SLC22A17; SLC25A14; SLC25A35; SNX12; SP8; SPCS1; SRSF6; SSBP3; SST; STX5; SULF1; SUV39H2; SYVN1.
SMAD4 controls expression of TBCB; TBX5; TBX6; TCF4; TET2; THRA; TMCC1; TMEM109; TMEM25; TNS2; TOMM40L; TRAF3; TREML2; TRIM3; TRIM8; TRPS1; TSEN54; TXNDC12; UBE2E1; UBE4B; USP2; VAPA; VDR; VEZF1; VGF.
SMAD4 controls expression of WASF2; WDR13; WDR81; WNT1; WNT3; YPEL1; ZMYND8; ZNF282; ZNF296; ZNF410; ZNF710; ZNRF2.
SMAD4 has its expression controlled by POU3F1.